# alopecia, neurologic defects, and endocrinopathy syndrome

Organism: Homo sapiens
Source: Alliance of Genome Resources disease annotations
Evidence codes: IAGP association of genotype and phenotype; IEA electronic annotation

A syndrome characterized by alopecia, neurologic defects, and endocrinopathy that has material basis in homozygous or compound heterozygous mutation in the RBM28 gene on chromosome 7q32.1.

Associated genes (1):
- RBM28 (RNA binding motif protein 28): implicated, IAGP | implicated via orthology, IEA based on rbm-28 (Cel)

Identifier: DOID:0112244
Synonyms: alopecia-progressive neurological defect-endocrinopathy syndrome; ANES; ANE syndrome; RBM28-related condition
Parent terms: is a autosomal recessive disease; is a intellectual disability; is a syndrome; is a endocrine system disease; is a alopecia
